GO term: ribonucleoside binding
Species: Candida parapsilosis CDC317
Database: Gene Ontology annotations
Description: Binding to a ribonucleoside, a compound consisting of a purine or pyrimidine nitrogenous base linked to ribose.
Identifier: GO:0032549
Parent terms: is a nucleoside binding
Child terms with annotated genes: purine ribonucleoside binding (1)
Aspect: molecular function
Evidence codes: IEA electronic annotation

Genes annotated directly (3):
- CPAR2_109360 (DNA-directed RNA polymerase II subunit RPB2): enables, IEA
- CPAR2_204540 (DNA-directed RNA polymerase III core subunit): enables, IEA
- RPA135 (DNA-directed RNA polymerase I core subunit): enables, IEA

Further genes annotated to more specific terms (1):
CPAR2_802060
